Organism: Xenopus laevis
Source: Alliance of Genome Resources disease annotations
Evidence codes: IEA electronic annotation

Associated genes (254):
- ghrh.L: implicated via orthology, IEA based on GHRH (Hsa)
- ptgs2.S: marker via orthology, IEA based on PTGS2 (Hsa)
- met.S (MET proto-oncogene, receptor tyrosine kinase S homeolog): implicated via orthology, IEA based on MET (Hsa)
- mtor.L: marker via orthology, IEA based on MTOR (Hsa)
- kank1.S: marker via orthology, IEA based on KANK1 (Hsa)
- kdm6b.S (lysine (K)-specific demethylase 6B S homeolog): marker via orthology, IEA based on KDM6B (Hsa)
- jun.L (jun proto-oncogene L homeolog): marker via orthology, IEA based on JUN (Hsa)
- ctnna1.S: marker via orthology, IEA based on CTNNA1 (Hsa)
- cyp1a1.L: implicated via orthology, IEA based on CYP1A1 (Hsa)
- cav1.S: marker via orthology, IEA based on CAV1 (Hsa)
- havcr1.L: marker via orthology, IEA based on HAVCR1 (Hsa)
- flcn.S: implicated via orthology, IEA based on FLCN (Hsa)
- myc.L: marker via orthology, IEA based on MYC (Hsa)
- agtr1.L: marker via orthology, IEA based on AGTR1 (Hsa)
- birc5l.L: marker via orthology, IEA based on BIRC5 (Hsa)
- st14.L: marker via orthology, IEA based on ST14 (Hsa)
- fhit.L: marker via orthology, IEA based on FHIT (Hsa)
- kcnh1.L: marker via orthology, IEA based on KCNH1 (Hsa)
- xrcc1.L: implicated via orthology, IEA based on XRCC1 (Hsa)
- arnt.S: implicated via orthology, IEA based on ARNT (Hsa)
- fn1.S: marker via orthology, IEA based on FN1 (Hsa)
- pdcd1.S: marker via orthology, IEA based on PDCD1 (Hsa)
- nr3c1.L: implicated via orthology, IEA based on NR3C1 (Hsa) | marker via orthology, IEA based on NR3C1 (Hsa)
- bsg.S: marker via orthology, IEA based on BSG (Hsa)
- rnf139.L (ring finger protein 139 L homeolog): implicated via orthology, IEA based on RNF139 (Hsa)
- il4r.S: implicated via orthology, IEA based on IL4R (Hsa)
- cd44.S: marker via orthology, IEA based on CD44 (Hsa)
- comt.L: implicated via orthology, IEA based on COMT (Hsa)
- bmp7.2.L (bone morphogenetic protein 7, gene 2 L homeolog): marker via orthology, IEA based on BMP7 (Hsa)
- angpt1.S: marker via orthology, IEA based on ANGPT1 (Hsa)
- krasl.S: marker via orthology, IEA based on KRAS (Hsa)
- kcnh1.S: marker via orthology, IEA based on KCNH1 (Hsa)
- smad10.L: marker via orthology, IEA based on SMAD4 (Hsa)
- kdm6b.L: marker via orthology, IEA based on KDM6B (Hsa)
- pak1.L: marker via orthology, IEA based on PAK1 (Hsa)
- st14.S (suppression of tumorigenicity 14 S homeolog): marker via orthology, IEA based on ST14 (Hsa)
- bcl2.L (B-cell CLL/lymphoma 2 L homeolog): marker via orthology, IEA based on BCL2 (Hsa) | implicated via orthology, IEA based on BCL2 (Hsa)
- egln3.L: implicated via orthology, IEA based on EGLN3 (Hsa)
- kit.S: implicated via orthology, IEA based on KIT (Hsa)
- apc.S: implicated via orthology, IEA based on APC (Hsa)
- pfas.S: marker via orthology, IEA based on PFAS (Hsa)
- kdm6a.S: marker via orthology, IEA based on KDM6A (Hsa)
- bmp4.L: marker via orthology, IEA based on BMP4 (Hsa)
- birc2.S: marker via orthology, IEA based on BIRC2 (Hsa)
- cdc14b.S: marker via orthology, IEA based on CDC14B (Hsa)
- pten.S: marker via orthology, IEA based on PTEN (Hsa)
- ogg1.L: implicated via orthology, IEA based on OGG1 (Hsa)
- pdgfra.S: marker via orthology, IEA based on PDGFRA (Hsa)
- adgrb1.L: marker via orthology, IEA based on ADGRB1 (Hsa)
- erbb2.S: marker via orthology, IEA based on ERBB2 (Hsa)
- timp2.S: marker via orthology, IEA based on TIMP2 (Hsa)
- slc49a4.S: implicated via orthology, IEA based on SLC49A4 (Hsa)
- fgf2.S: marker via orthology, IEA based on FGF2 (Hsa)
- pcna.S: marker via orthology, IEA based on PCNA (Hsa)
- mmp2.S: marker via orthology, IEA based on MMP2 (Hsa)
- tnfrsf1a.S: marker via orthology, IEA based on TNFRSF1A (Hsa)
- xiap.L: marker via orthology, IEA based on XIAP (Hsa)
- pik3r1.L: marker via orthology, IEA based on PIK3R1 (Hsa)
- smad2.L (SMAD family member 2 L homeolog): marker via orthology, IEA based on SMAD2 (Hsa)
- timp2.L: marker via orthology, IEA based on TIMP2 (Hsa)
- skp2.L: marker via orthology, IEA based on SKP2 (Hsa)
- thrb.S (thyroid hormone receptor, beta S homeolog): implicated via orthology, IEA based on THRB (Hsa)
- wif1.L: implicated via orthology, IEA based on WIF1 (Hsa)
- hnf1b.S: implicated via orthology, IEA based on HNF1B (Hsa)
- egln2.S (egl-9 family hypoxia-inducible factor 2 S homeolog): implicated via orthology, IEA based on EGLN2 (Hsa)
- kdm6a.L: marker via orthology, IEA based on KDM6A (Hsa)
- fgfr1.L: marker via orthology, IEA based on FGFR1 (Hsa)
- pld2.L: marker via orthology, IEA based on PLD2 (Hsa)
- pdcd1.L: marker via orthology, IEA based on PDCD1 (Hsa)
- vegfc.L (vascular endothelial growth factor C L homeolog): marker via orthology, IEA based on VEGFC (Hsa)
- crp.2.S: marker via orthology, IEA based on CRP (Hsa)
- tlr9.L (toll like receptor 9 L homeolog): marker via orthology, IEA based on TLR9 (Hsa)
- kdm4c.S: implicated via orthology, IEA based on KDM4C (Hsa)
- cdh1.L: implicated via orthology, IEA based on CDH1 (Hsa)
- aurka.S: marker via orthology, IEA based on AURKA (Hsa)
- slc49a4.L (solute carrier family 49 member 4 L homeolog): implicated via orthology, IEA based on SLC49A4 (Hsa)
- crp.2.L: marker via orthology, IEA based on CRP (Hsa)
- rb1.S: marker via orthology, IEA based on RB1 (Hsa)
- egln2.L: implicated via orthology, IEA based on EGLN2 (Hsa)
- mmp1.L: implicated via orthology, IEA based on MMP1 (Hsa)
- flt1.L: marker via orthology, IEA based on FLT1 (Hsa)
- smad2.S: marker via orthology, IEA based on SMAD2 (Hsa)
- vegfa.L: marker via orthology, IEA based on VEGFA (Hsa)
- ctnna1.L: marker via orthology, IEA based on CTNNA1 (Hsa)
- arnt.L: implicated via orthology, IEA based on ARNT (Hsa)
- map2k1.L: implicated via orthology, IEA based on MAP2K1 (Hsa)
- smad10.S: marker via orthology, IEA based on SMAD4 (Hsa)
- rnf139.S: implicated via orthology, IEA based on RNF139 (Hsa)
- angpt1.L: marker via orthology, IEA based on ANGPT1 (Hsa)
- gstt1.L: implicated via orthology, IEA based on GSTT1 (Hsa)
- jup.L: implicated via orthology, IEA based on JUP (Hsa)
- thrb.L: implicated via orthology, IEA based on THRB (Hsa)
- rassf1.S: implicated via orthology, IEA based on RASSF1 (Hsa)
- pmepa1.S: marker via orthology, IEA based on PMEPA1 (Hsa)
- stat3.L: implicated via orthology, IEA based on STAT3 (Hsa) | marker via orthology, IEA based on STAT3 (Hsa)
- smad4.S: marker via orthology, IEA based on SMAD4 (Hsa)
- tnfrsf1a.L: marker via orthology, IEA based on TNFRSF1A (Hsa)
- xiap.S (X-linked inhibitor of apoptosis S homeolog): marker via orthology, IEA based on XIAP (Hsa)
- cdc14b.L: marker via orthology, IEA based on CDC14B (Hsa)
- amacr.L: marker via orthology, IEA based on AMACR (Hsa)
- mlh1.S: marker via orthology, IEA based on MLH1 (Hsa)
- fhit.S: marker via orthology, IEA based on FHIT (Hsa)
- wnt11.S: marker via orthology, IEA based on WNT11 (Hsa)
- jun.S: marker via orthology, IEA based on JUN (Hsa)
- bmp7.L: marker via orthology, IEA based on BMP7 (Hsa)
- pbrm1.L: implicated via orthology, IEA based on PBRM1 (Hsa)
- met.L: implicated via orthology, IEA based on MET (Hsa)
- mok.L: marker via orthology, IEA based on MOK (Hsa)
- dll4.L: marker via orthology, IEA based on DLL4 (Hsa)
- krasl.L: marker via orthology, IEA based on KRAS (Hsa)
- birc5.L: marker via orthology, IEA based on BIRC5 (Hsa)
- wif1.S: implicated via orthology, IEA based on WIF1 (Hsa)
- bsg.L (basigin (Ok blood group) L homeolog): marker via orthology, IEA based on BSG (Hsa)
- vegfc.S: marker via orthology, IEA based on VEGFC (Hsa)
- tp73.S: implicated via orthology, IEA based on TP73 (Hsa)
- pdgfra.L: marker via orthology, IEA based on PDGFRA (Hsa)
- bmp6.L: marker via orthology, IEA based on BMP6 (Hsa)
- vhl.L: implicated via orthology, IEA based on VHL (Hsa)
- tymp.L: marker via orthology, IEA based on TYMP (Hsa)
- kank1.L (KN motif and ankyrin repeat domains 1 L homeolog): marker via orthology, IEA based on KANK1 (Hsa)
- dll4.S: marker via orthology, IEA based on DLL4 (Hsa)
- mmp1.S: implicated via orthology, IEA based on MMP1 (Hsa)
- bmp4.S: marker via orthology, IEA based on BMP4 (Hsa)
- nnmt.L: marker via orthology, IEA based on NNMT (Hsa)
- xrcc1.S: implicated via orthology, IEA based on XRCC1 (Hsa)
- pmepa1.L: marker via orthology, IEA based on PMEPA1 (Hsa)
- comt.2.S: implicated via orthology, IEA based on COMT (Hsa)
- tgfb1.S: implicated via orthology, IEA based on TGFB1 (Hsa) | marker via orthology, IEA based on TGFB1 (Hsa)
- tnf.S: implicated via orthology, IEA based on TNF (Hsa)
- fgf2.L: marker via orthology, IEA based on FGF2 (Hsa)
- smarcc1.L: marker via orthology, IEA based on SMARCC1 (Hsa)
- egln3.S (egl-9 family hypoxia-inducible factor 3 S homeolog): implicated via orthology, IEA based on EGLN3 (Hsa)
- nr3c1.S (nuclear receptor subfamily 3 group C member 1 S homeolog): marker via orthology, IEA based on NR3C1 (Hsa) | implicated via orthology, IEA based on NR3C1 (Hsa)
- hnf1b.L: implicated via orthology, IEA based on HNF1B (Hsa)
- erbb4.S (erb-b2 receptor tyrosine kinase 4 S homeolog): marker via orthology, IEA based on ERBB4 (Hsa)
- casp3.2.L: marker via orthology, IEA based on CASP3 (Hsa)
- lep.L: marker via orthology, IEA based on LEP (Hsa)
- gstp1.L: marker via orthology, IEA based on GSTP1 (Hsa)
- wnt11.L: marker via orthology, IEA based on WNT11 (Hsa)
- cdk2.L: implicated via orthology, IEA based on CDK2 (Hsa)
- sparc.S: marker via orthology, IEA based on SPARC (Hsa)
- msh2.L: marker via orthology, IEA based on MSH2 (Hsa)
- mgp.L (matrix Gla protein L homeolog): marker via orthology, IEA based on MGP (Hsa)
- fgfr1.S: marker via orthology, IEA based on FGFR1 (Hsa)
- mgp.S: marker via orthology, IEA based on MGP (Hsa)
- bcl2.S: marker via orthology, IEA based on BCL2 (Hsa) | implicated via orthology, IEA based on BCL2 (Hsa)
- tnf.L: implicated via orthology, IEA based on TNF (Hsa)
- bmp7.2.S: marker via orthology, IEA based on BMP7 (Hsa)
- timp3.L: marker via orthology, IEA based on TIMP3 (Hsa)
- fas.S: implicated via orthology, IEA based on FAS (Hsa)
- map2k1.S: implicated via orthology, IEA based on MAP2K1 (Hsa)
- tfe3.L: implicated via orthology, IEA based on TFE3 (Hsa)
- agtr2.L: marker via orthology, IEA based on AGTR2 (Hsa)
- pdgfrb.S: implicated via orthology, IEA based on PDGFRB (Hsa)
- lep.S: marker via orthology, IEA based on LEP (Hsa)
- vhl.S: implicated via orthology, IEA based on VHL (Hsa)
- cdk4.S: marker via orthology, IEA based on CDK4 (Hsa)
- cyp1a1.S: implicated via orthology, IEA based on CYP1A1 (Hsa)
- insr.L: marker via orthology, IEA based on INSR (Hsa)
- tfe3.S: implicated via orthology, IEA based on TFE3 (Hsa)
- pcna.L (proliferating cell nuclear antigen L homeolog): marker via orthology, IEA based on PCNA (Hsa)
- myc.S: marker via orthology, IEA based on MYC (Hsa)
- crp.L: marker via orthology, IEA based on CRP (Hsa)
- sfrp1.S (secreted frizzled-related protein 1 S homeolog): marker via orthology, IEA based on SFRP1 (Hsa)
- bmp7.S: marker via orthology, IEA based on BMP7 (Hsa)
- nrp1.L: marker via orthology, IEA based on NRP1 (Hsa)
- insr.S: marker via orthology, IEA based on INSR (Hsa)
- akt1.S: marker via orthology, IEA based on AKT1 (Hsa)
- frs2.L: marker via orthology, IEA based on FRS2 (Hsa)
- thra.S: implicated via orthology, IEA based on THRA (Hsa)
- gstm1.S: implicated via orthology, IEA based on GSTM1 (Hsa)
- flt1.S: marker via orthology, IEA based on FLT1 (Hsa)
- erbb4.L: marker via orthology, IEA based on ERBB4 (Hsa)
- sfrp1.L: marker via orthology, IEA based on SFRP1 (Hsa)
- jup.S: implicated via orthology, IEA based on JUP (Hsa)
- hnf1a.S: implicated via orthology, IEA based on HNF1A (Hsa)
- mmp3.L: implicated via orthology, IEA based on MMP3 (Hsa)
- birc2.L: marker via orthology, IEA based on BIRC2 (Hsa)
- tert.L: marker via orthology, IEA based on TERT (Hsa)
- agtr1.S: marker via orthology, IEA based on AGTR1 (Hsa)
- kdm4c.L: implicated via orthology, IEA based on KDM4C (Hsa)
- pten.L (phosphatase and tensin homolog L homeolog): marker via orthology, IEA based on PTEN (Hsa)
- mmp9.S (matrix metallopeptidase 9 gene 1 S homeolog): marker via orthology, IEA based on MMP9 (Hsa)
- tgfb1.L: marker via orthology, IEA based on TGFB1 (Hsa) | implicated via orthology, IEA based on TGFB1 (Hsa)
- hif1a.L: marker via orthology, IEA based on HIF1A (Hsa)
- rela.S: marker via orthology, IEA based on RELA (Hsa)
- aurka.L: marker via orthology, IEA based on AURKA (Hsa)
- egfr.S: marker via orthology, IEA based on EGFR (Hsa)
- timp3.S: marker via orthology, IEA based on TIMP3 (Hsa)
- cdh1.S: implicated via orthology, IEA based on CDH1 (Hsa)
- gsr.L: marker via orthology, IEA based on GSR (Hsa)
- egln1.S: implicated via orthology, IEA based on EGLN1 (Hsa)
- crp.4.L (C-reactive protein, pentraxin-related, gene 4 L homeolog): marker via orthology, IEA based on CRP (Hsa)
- hnf1a.L: implicated via orthology, IEA based on HNF1A (Hsa)
- mapk1.S: implicated via orthology, IEA based on MAPK1 (Hsa)
- mthfr.L: implicated via orthology, IEA based on MTHFR (Hsa)
- vegfa.S: marker via orthology, IEA based on VEGFA (Hsa)
- birc5.S: marker via orthology, IEA based on BIRC5 (Hsa)
- mapk1.L: implicated via orthology, IEA based on MAPK1 (Hsa)
- vwf.L: marker via orthology, IEA based on VWF (Hsa)
- manf.S: implicated via orthology, IEA based on MANF (Hsa)
- pik3r1.S: marker via orthology, IEA based on PIK3R1 (Hsa)
- ccnd1.S: implicated via orthology, IEA based on CCND1 (Hsa)
- il4r.L: implicated via orthology, IEA based on IL4R (Hsa)
- apc.L: implicated via orthology, IEA based on APC (Hsa)
- cd44.L: marker via orthology, IEA based on CD44 (Hsa)
- casp3.2.S (caspase 3, gene 2 S homeolog): marker via orthology, IEA based on CASP3 (Hsa)
- ctnnb1.L: marker via orthology, IEA based on CTNNB1 (Hsa)
- ccnb1.S: marker via orthology, IEA based on CCNB1 (Hsa)
- abcg2.S (ATP binding cassette subfamily G member 2 (Junior blood group) S homeolog): implicated via orthology, IEA based on ABCG2 (Hsa)
- ctla4.S: implicated via orthology, IEA based on CTLA4 (Hsa)
- ctla4.L: implicated via orthology, IEA based on CTLA4 (Hsa)
- rela.L: marker via orthology, IEA based on RELA (Hsa)
- fto.L: implicated via orthology, IEA based on FTO (Hsa)
- bmp6.S: marker via orthology, IEA based on BMP6 (Hsa)
- adgrb1.S: marker via orthology, IEA based on ADGRB1 (Hsa)
- lnpep.L: marker via orthology, IEA based on LNPEP (Hsa)
- tp53.L: marker via orthology, IEA based on TP53 (Hsa)
- cav1.L (caveolin 1 L homeolog): marker via orthology, IEA based on CAV1 (Hsa)
- ccnb1.2.S: marker via orthology, IEA based on CCNB1 (Hsa)
- lnpep.S: marker via orthology, IEA based on LNPEP (Hsa)
- btg2.S: marker via orthology, IEA based on BTG2 (Hsa)
- hif1a.S: marker via orthology, IEA based on HIF1A (Hsa)
- sparc.L: marker via orthology, IEA based on SPARC (Hsa)
- birc5l.S: marker via orthology, IEA based on BIRC5 (Hsa)
- pak1.S (p21 protein (Cdc42/Rac)-activated kinase 1 S homeolog): marker via orthology, IEA based on PAK1 (Hsa)
- fn1.L: marker via orthology, IEA based on FN1 (Hsa)
- ccnb1.L: marker via orthology, IEA based on CCNB1 (Hsa)
- frs2.S: marker via orthology, IEA based on FRS2 (Hsa)
- ptgs2.L (prostaglandin-endoperoxide synthase 2 L homeolog): marker via orthology, IEA based on PTGS2 (Hsa)
- smad4.L: marker via orthology, IEA based on SMAD4 (Hsa)
- tp73.L (tumor protein p73 L homeolog): implicated via orthology, IEA based on TP73 (Hsa)
- c4a.L: implicated via orthology, IEA based on C4A (Hsa)
- mmp9.2.L: marker via orthology, IEA based on MMP9 (Hsa)
- kit.L: implicated via orthology, IEA based on KIT (Hsa)
- ctnnb1.S: marker via orthology, IEA based on CTNNB1 (Hsa)
- smarcc1.S: marker via orthology, IEA based on SMARCC1 (Hsa)
- ccnb1.2.L: marker via orthology, IEA based on CCNB1 (Hsa)
- manf.L: implicated via orthology, IEA based on MANF (Hsa)
- mthfr.S: implicated via orthology, IEA based on MTHFR (Hsa)
- akt1.L: marker via orthology, IEA based on AKT1 (Hsa)
- ccne1.S: marker via orthology, IEA based on CCNE1 (Hsa)
- casp3.L: marker via orthology, IEA based on CASP3 (Hsa)
- ccne1.L: marker via orthology, IEA based on CCNE1 (Hsa)
- ccnd1.L: implicated via orthology, IEA based on CCND1 (Hsa)
- comt.S: implicated via orthology, IEA based on COMT (Hsa)
- thra.L (thyroid hormone receptor alpha L homeolog): implicated via orthology, IEA based on THRA (Hsa)
- mmp9.2.S: marker via orthology, IEA based on MMP9 (Hsa)
- erbb2.L: marker via orthology, IEA based on ERBB2 (Hsa)
- abcg2.L: implicated via orthology, IEA based on ABCG2 (Hsa)
- egfr.L (epidermal growth factor receptor L homeolog): marker via orthology, IEA based on EGFR (Hsa)
- cdk2.S (cyclin-dependent kinase 2 S homeolog): implicated via orthology, IEA based on CDK2 (Hsa)
- rassf1.L: implicated via orthology, IEA based on RASSF1 (Hsa)
- tp53.S: marker via orthology, IEA based on TP53 (Hsa)

Further genes annotated to more specific terms (55):
- ackr3.L (atypical chemokine receptor 3 L homeolog)
- ackr3.S (atypical chemokine receptor 3 S homeolog)
- atp5pb.L (ATP synthase peripheral stalk-membrane subunit b L homeolog)
- atp5pb.S (ATP synthase peripheral stalk-membrane subunit b S homeolog)
- atp5po.L (ATP synthase peripheral stalk subunit OSCP L homeolog)
- atp5po.S (ATP synthase peripheral stalk subunit OSCP S homeolog)
- bax.L (BCL2-associated X protein L homeolog)
- bax.S (BCL2-associated X protein S homeolog)
- cxcl12.L (C-X-C motif chemokine ligand 12 L homeolog)
- cxcl12.S (C-X-C motif chemokine ligand 12 S homeolog)
- cxcr4.L (C-X-C motif chemokine receptor 4 L homeolog)
- cxcr4.S (C-X-C motif chemokine receptor 4 S homeolog)
- ddr1.L (discoidin domain receptor tyrosine kinase 1 L homeolog)
- ddr1.S (discoidin domain receptor tyrosine kinase 1 S homeolog)
- eng.L (endoglin L homeolog)
- eng.S (endoglin S homeolog)
- ep300.L (E1A binding protein p300 L homeolog)
- ep300.S (E1A binding protein p300 S homeolog)
- f2.L (coagulation factor II, thrombin L homeolog)
- f2.S (coagulation factor II, thrombin S homeolog)
- gata1.L (GATA binding protein 1 L homeolog)
- gata1.S (GATA binding protein 1 S homeolog)
- gata2.L (GATA binding protein 2 L homeolog)
- gata2.S (GATA binding protein 2 S homeolog)
- igf1r.L (insulin like growth factor 1 receptor L homeolog)
- igf1r.S (insulin like growth factor 1 receptor S homeolog)
- iscu.L (iron-sulfur cluster assembly enzyme L homeolog)
- iscu.S (iron-sulfur cluster assembly enzyme S homeolog)
- kat8.L (K(lysine) acetyltransferase 8 L homeolog)
- map3k8.L (mitogen-activated protein kinase kinase kinase 8 L homeolog)
- map3k8.S (mitogen-activated protein kinase kinase kinase 8 S homeolog)
- pak4.L (p21 protein (Cdc42/Rac)-activated kinase 4 L homeolog)
- pak4.S (p21 protein (Cdc42/Rac)-activated kinase 4 S homeolog)
- pak6.L (p21 protein (Cdc42/Rac)-activated kinase 6 L homeolog)
- pak6.S (p21 protein (Cdc42/Rac)-activated kinase 6 S homeolog)
- pdgfb.L (platelet derived growth factor subunit B L homeolog)
- pdgfb.S (platelet derived growth factor subunit B S homeolog)
- prcc.L (proline rich mitotic checkpoint control factor L homeolog)
- prcc.S (proline rich mitotic checkpoint control factor S homeolog)
- setd2.L (SET domain containing 2 L homeolog)
- setd2.S (SET domain containing 2 S homeolog)
- smarcb1.L (SWI/SNF related BAF chromatin remodeling complex subunit B1 L homeolog)
- smarcb1.S (SWI/SNF related BAF chromatin remodeling complex subunit B1 S homeolog)
- srsf1.L (serine/arginine-rich splicing factor 1 L homeolog)
- srsf1.S (serine/arginine-rich splicing factor 1 S homeolog)
- srsf2.L (serine/arginine-rich splicing factor 2 L homeolog)
- srsf2.S (serine/arginine-rich splicing factor 2 S homeolog)
- srsf4.L (serine/arginine-rich splicing factor 4 L homeolog)
- srsf4.S (serine/arginine-rich splicing factor 4 S homeolog)
- srsf5.L (serine/arginine-rich splicing factor 5 L homeolog)
- srsf5.S (serine/arginine-rich splicing factor 5 S homeolog)
- srsf6.L (serine/arginine-rich splicing factor 6 L homeolog)
- srsf6.S (serine/arginine-rich splicing factor 6 S homeolog)
- srsf7.L (serine/arginine-rich splicing factor 7 L homeolog)
- srsf7.S (serine/arginine-rich splicing factor 7 S homeolog)

Disease: renal cell carcinoma
A renal carcinoma that has material basis in the lining of the proximal convoluted renal tubule of the kidney.
Identifier: DOID:4450
Synonyms: adenocarcinoma of kidney; chromophil renal cell carcinoma; Grawitz tumor; hypernephroid carcinoma; hypernephroid carcinomas; hypernephroma
Parent terms: is a adenocarcinoma; is a renal carcinoma
Child terms with annotated genes: papillary renal cell carcinoma (6); clear cell renal cell carcinoma (63); chromophobe renal cell carcinoma (2)
